ZBTB5 (zinc finger and BTB domain containing 5)
Homo sapiens, ChEA3 tissue library, hematopoietic

Content: genes co-expressed with the factor in samples of this tissue

Co-expressed genes (300):
RP11-207F8.1, CPA1, DHRS12, MED28P3, TICAM1, PHF24, RP11-262M14.2, RPL37P10, CTNNBL1, RP11-606P2.1, KLHDC2, CTD-3018O17.6, MELTF, GFUS, RP1-253B10.1, SCN5A, PEX39, EIF3D, PSMG3, AC109631.1, RP11-142L4.2, CTNNAL1, RP11-758G22.2, AP004290.1, HNRNPCP7,
GSTT2B, GSTP1P1, SNX3, SMKR1, LUC7L2, RP13-383K5.4, EIF4BP9, PLEKHA2, RPL36AP53, UXS1, RP11-696L21.2, PTGES2, RP13-650G11.1, ARFGAP1, SLC12A7, RP11-582E3.5, RP11-528A10.2, TMEM267, DARS1, RP1-48J14.1, RRAS, RP11-430L17.1, RP11-1057N3.2, RP11-218E15.1, CTC-463N11.1,
ESPL1, LGALS9DP, VAMP3, RPA2P2, ABCA10, FLVCR1, RP11-163E9.2, RP11-157L3.9, C7orf57, AC003002.6, SAMM50, SH3D19, KRT17P4, RP11-686D22.10, RP11-63K6.4, EID2, RNF113A, AFF2, PTGR1, AC007228.8, RPS26P56, STK32C, RP11-403B2.10, RP11-98D18.7, RP11-236P24.1,
RP4-814D15.1, HMGN1, FANCD2, CTAGE8, CHRNA10, IQSEC3, RP11-737O24.3, ADGRB1, ACTR1B, COX4I1P1, EEF1B2P4, FAM204A, GPS2P2, CSTF3, PGAM2, COX7A1, NPHP3-ACAD11, IL17RB, CDK2, EIF4BP8, ZNF77, CTXN1, DDI2, RP11-616K22.1, LETM1P2,
SAP30BP, RP11-402L1.12, ZFX, DDX17, HSPE1P7, IQCB1, AC145212.2, RP11-458D21.5, AC004938.5, RBBP4P4, SCP2, TBKBP1, ZZEF1, HNRNPA1P73, FBXO28, OGFOD1P1, BAK1, RP11-571M6.15, DYNLT2B, BCL3, HMGA1P2, MTND1P26, CTC-487M23.8, ZFYVE21, ARHGEF26,
C1GALT1C1L, MCCC2, ELF4, SLC22A23, WASH5P, CUL7, RP11-195C7.2, COL6A5, CTD-2158P22.4, FANCD2P2, GPR21, PCGF7P, EPDR1, ZNF416, CTD-2105E13.6, VN1R64P, TNFRSF1A, MAN1A2, WASF3, AC023491.2, RP11-317B17.3, RAB6D, NUFIP1, RPS2P2, HCG4P7,
TM4SF19-DYNLT2B, RPL7P39, SAMD13, AC108479.2, RP11-798K23.5, PARG, ZAR1, RP11-963H4.2, EMBP1, EEF1B2P5, ATP7B, CCNHP1, PABPC4L, SART1, HNRNPA1P58, WIPF3, IRAK4, EIF1P5, SMARCE1P6, SF1, COPB1, RARRES1, SEMA4B, PURB, ABHD17C,
RP11-403D15.1, VTI1BP1, ATF6B, ADAM28, PELI3, PDPR, MT-ND4, ITPRID2, DDX18P1, SIDT1, ZNF511-PRAP1, RPL4, KRIT1, RP11-227H15.7, RP11-145E5.5, CAPG, RP11-474C8.3, ARHGAP19, POM121C, OTUD4, PPP2CA, RPL22, BCO2, HTATSF1, RP11-466F5.9,
ATP1A1, GOLPH3, FXYD7, MTND5P4, PCBD1, GUSBP5, LHFPL2, CYP2F2P, TLCD3A, RPS4X, RP1-34B20.4, RAB38, CENPV, ZDHHC9, SUSD2, AC013442.1, RAD51AP1, RPL12P3, ADARB1, RP11-390G14.1, VCPIP1, RP13-235E23.1, RBM14, RPS24, RPS8,
TASL, ZNF83, ST3GAL3, GNA15, REC8, BRAT1, SFPQ, CSDE1, HNRNPA1, FZR1, EIF1AD, RPL10A, FBRS, PCSK1N, CTA-246H3.11, KMT2D, GLRB, RPS15AP5, RPL24P2, RIN3, IMP4, GTPBP6, BTBD10P1, GUCA1C, RP11-382D8.3,
TMUB2, CUL4A, TUFM, EIF1P3, H1-10, EIF4BP4, TET3, AC092638.1, SETP5, DLST, RPL5, BTF3, DSTNP1, EIF4H, SFRP5, CYBRD1, PIEZO1, TPT1, DIAPH2, RP11-203I2.2, RPS3, BACC1, MTA1, ERP29P1, RPL7A,
RP11-488L18.4, ETS2, CAMSAP1, EDC4, TBC1D9B, AKT1, CBX3P5, PATL1, CHPF2, FAM197Y7, SZRD1, TARBP1, FBXO11, STX16, SH3BP5L, TRIM43CP, STPG4, TMEM86B, ZNF970P, MFAP1P1, SRRM2, EHHADH, RPS23P2, THOC2, CPSF6
